Transcription factor: Smad2 (SMAD family member 2) (part 1 of 4)
Species: Mus musculus
Database: TFLink, small- and large-scale evidence

Targets (12896):
1110004F10Rik, 1500011B03Rik, 1600014C23Rik, 1700001O22Rik, 1700003F12Rik, 1700010I14Rik, 1700020L13Rik, 1700025B11Rik, 1700056E22Rik, 1700064H15Rik, 1700069L16Rik, 1700102P08Rik, 1810010H24Rik, 1810024B03Rik, 1810049J17Rik, 1810062G17Rik, 2010109A12Rik, 2200002D01Rik, 2210016L21Rik, 2310009B15Rik, 2310022A10Rik, 2310057M21Rik, 2310061I04Rik, 2410002F23Rik, 2410137M14Rik,
2510039O18Rik, 2610021A01Rik, 2610318N02Rik, 2700049A03Rik, 2810021J22Rik, 2810408A11Rik, 3110001I22Rik, 3110070M22Rik, 3425401B19Rik, 4833439L19Rik, 4921504E06Rik, 4921513I03Rik, 4921524L21Rik, 4930404H24Rik, 4930447C04Rik, 4930503L19Rik, 4930519G04Rik, 4930519P11Rik, 4930524J08Rik, 4930544D05Rik, 4930558K02Rik, 4930583I09Rik, 4931422A03Rik, 4933406P04Rik, 4933408J17Rik,
4933415A04Rik, 4933424G06Rik, 4933427D14Rik, 4933428G20Rik, 4933430I17Rik, 5730507C01Rik, 5730596B20Rik, 6030469F06Rik, 6030498E09Rik, 6330409D20Rik, 6430548M08Rik, 6430550D23Rik, 6820408C15Rik, 8030441M13Rik, 9030612E09Rik, 9030624G23Rik, 9130213A22Rik, 9130230L23Rik, 9430015G10Rik, 9530068E07Rik, A130057D12Rik, A2m, A330017A19Rik, A430033K04Rik, A4galt,
A530084C06Rik, A630076J17Rik, A730049H05Rik, A730061H03Rik, A830005F24Rik, A830031A19Rik, A930002H24Rik, A930003A15Rik, A930004D18Rik, A930033H14Rik, AA474408, AA986860, Aaas, Aacs, Aadat, Aagab, Aak1, Aamdc, Aamp, Aanat, Aar2, Aars2, Aarsd1, Aasdh, Aasdhppt,
Aatf, Aatk, Abat, Abca1, Abca14, Abca17, Abca2, Abca3, Abca4, Abca5, Abca7, Abca8b, Abcb10, Abcb1a, Abcb1b, Abcb4, Abcb6, Abcb7, Abcb8, Abcb9, Abcc1, Abcc10, Abcc2, Abcc4, Abcc5,
Abcc6, Abcc8, Abcd1, Abcd3, Abcd4, Abce1, Abcf1, Abcf2, Abcf3, Abcg1, Abcg2, Abhd10, Abhd11, Abhd12, Abhd13, Abhd14a, Abhd14b, Abhd15, Abhd16a, Abhd17a, Abhd17b, Abhd17c, Abhd18, Abhd2, Abhd3,
Abhd4, Abhd5, Abhd6, Abhd8, Abi1, Abi2, Abitram, Abl1, Abl2, Ablim1, Ablim2, Ablim3, Abr, Abracl, Abraxas1, Abraxas2, Abt1, Abtb1, Abtb2, Abtb3, Acaa1a, Acaa2, Acaca, Acacb, Acad10,
Acad11, Acad12, Acad8, Acad9, Acadl, Acadm, Acads, Acadsb, Acadvl, Acap2, Acap3, Acat1, Acat2, Acat3, Acbd3, Acbd4, Acbd5, Acbd6, Acbd7, Accs, Acd, Ace3, Acer2, Acer3, Ache,
Acin1, Ackr3, Ackr4, Acly, Acnat1, Aco2, Acot1, Acot11, Acot12, Acot13, Acot2, Acot7, Acot8, Acot9, Acox1, Acox3, Acp1, Acp2, Acp4, Acp5, Acp6, Acsbg1, Acsf2, Acsf3, Acsl1,
Acsl3, Acsl4, Acsl5, Acsl6, Acsm1, Acsm3, Acss2, Acss3, Acta2, Actb, Actg1, Actl6a, Actl6b, Actn1, Actn2, Actn3, Actn4, Actr10, Actr1a, Actr1b, Actr2, Actr3, Actr3b, Actr5, Actr6,
Actr8, Acvr1, Acvr1b, Acvr1c, Acvr2a, Acvr2b, Acy1, Acy3, Acyp1, Ada, Adad1, Adad2, Adam10, Adam11, Adam12, Adam15, Adam17, Adam19, Adam2, Adam22, Adam23, Adam33, Adam34, Adam5, Adam8,
Adam9, Adamts1, Adamts10, Adamts14, Adamts15, Adamts17, Adamts18, Adamts19, Adamts2, Adamts20, Adamts3, Adamts6, Adamts7, Adamts8, Adamts9, Adamtsl1, Adamtsl2, Adamtsl3, Adamtsl5, Adap1, Adap2, Adar, Adarb1, Adat1, Adat3,
Adck1, Adck2, Adck5, Adcy1, Adcy2, Adcy3, Adcy4, Adcy5, Adcy8, Adcy9, Adcyap1, Adcyap1r1, Add1, Add3, Adgb, Adgra1, Adgra2, Adgra3, Adgrb1, Adgrb2, Adgrb3, Adgre5, Adgrf4, Adgrg1, Adgrg5,
Adgrl1, Adgrl2, Adgrl3, Adgrl4, Adgrv1, Adh5, Adh7, Adhfe1, Adi1, Adipor1, Adipor2, Adk, Adm2, Adnp, Adnp2, Ado, Adora1, Adora2b, Adpgk, Adprh, Adprm, Adprs, Adra1a, Adra1b, Adra2b,
Adra2c, Adrb1, Adrb2, Adrm1, Adsl, Adss1, Adss2, Adtrp, Aebp2, Aen, Afap1, Afap1l1, Afdn, Aff1, Aff2, Aff4, Afg1l, Afg2a, Afg3l1, Afg3l2, Afmid, Afp, Aftph, Aga, Agap1,
Agap2, Agap3, Agbl3, Agbl4, Agbl5, Agfg1, Agfg2, Aggf1, Agk, Agl, Ago1, Ago2, Ago3, Ago4, Agpat1, Agpat2, Agpat3, Agpat4, Agpat5, Agps, Agrn, Agrp, Agtpbp1, Agtr1b, Agtrap,
Ahctf1, Ahcy, Ahcyl1, Ahcyl2, Ahdc1, Ahi1, Ahnak, Ahnak2, Ahrr, Ahsa1, Ahsa2, AI854703, Aida, Aif1, Aif1l, Aifm1, Aifm2, Aifm3, Aig1, Aim2, Aimp1, Aimp2, Aip, Aipl1, Aire,
Airim, Ajm1, Ajuba, Ak1, Ak2, Ak3, Ak4, Ak6, Ak7, Ak8, Ak9, Akain1, Akap1, Akap10, Akap11, Akap12, Akap13, Akap5, Akap7, Akap8, Akap8l, Akap9, Akip1, Akirin1, Akirin2,
Akna, Akr1a1, Akr1b1, Akr1b10, Akr1b8, Akr1c13, Akr1c19, Akr1e1, Akr7a5, Akt1, Akt1s1, Akt2, Akt3, Aktip, Alad, Alas1, Alcam, Aldh16a1, Aldh18a1, Aldh1a2, Aldh1a3, Aldh1l1, Aldh1l2, Aldh2, Aldh3a2,
Aldh4a1, Aldh5a1, Aldh6a1, Aldh7a1, Aldh9a1, Aldoa, Aldoc, Alg1, Alg10, Alg11, Alg12, Alg13, Alg14, Alg2, Alg3, Alg5, Alg6, Alg8, Alg9, Alkbh1, Alkbh2, Alkbh3, Alkbh4, Alkbh5, Alkbh6,
Alkbh7, Alkbh8, Alms1, Alox12b, Alox12e, Aloxe3, Alpk1, Alpk3, Alpl, Als2, Alx3, Alyref, Alyref2, Amacr, Ambra1, Amd1, Amdhd1, Amdhd2, Amer2, Amer3, Amfr, Amigo1, Amigo2, Amigo3, Ammecr1,
Ammecr1l, Amn1, Amot, Amotl1, Amotl2, Ampd2, Amph, Amt, Amtn, Amz1, Amz2, Anapc1, Anapc10, Anapc11, Anapc13, Anapc15, Anapc16, Anapc2, Anapc4, Anapc5, Anapc7, Ang, Angel1, Angel2, Angptl2,
Angptl4, Ank, Ank1, Ank2, Ank3, Ankef1, Ankfy1, Ankhd1, Ankib1, Ankle1, Ankle2, Ankmy1, Ankmy2, Ankra2, Ankrd1, Ankrd10, Ankrd12, Ankrd13a, Ankrd13b, Ankrd13c, Ankrd13d, Ankrd16, Ankrd17, Ankrd2, Ankrd22,
Ankrd24, Ankrd26, Ankrd27, Ankrd28, Ankrd29, Ankrd33b, Ankrd34a, Ankrd34b, Ankrd35, Ankrd37, Ankrd39, Ankrd40, Ankrd42, Ankrd44, Ankrd46, Ankrd50, Ankrd52, Ankrd54, Ankrd55, Ankrd6, Ankrd60, Ankrd65, Ankrd9, Anks1, Anks1b,
Anks3, Anks6, Ankzf1, Anln, Ano1, Ano10, Ano2, Ano3, Ano4, Ano5, Ano6, Ano8, Ano9, Anp32a, Anp32b, Anp32e, Anpep, Antkmt, Antxr2, Anxa10, Anxa11, Anxa2, Anxa3, Anxa4, Anxa5,
Anxa6, Anxa8, Anxa9, Aoc1l3, Aox1, Aox3, Ap1ar, Ap1b1, Ap1g1, Ap1g2, Ap1m1, Ap1m2, Ap1s1, Ap1s2, Ap1s3, Ap2a1, Ap2a2, Ap2b1, Ap2m1, Ap2s1, Ap3b1, Ap3b2, Ap3d1, Ap3m1, Ap3m2,
Ap3s1, Ap3s2, Ap4b1, Ap4e1, Ap4m1, Ap5b1, Ap5m1, Ap5s1, Ap5z1, Apaf1, Apba1, Apba2, Apba3, Apbb1, Apbb1ip, Apbb2, Apbb3, Apc, Apc2, Apcdd1, Apeh, Apela, Apex1, Apex2, Aph1a,
Aph1b, Aph1c, Api5, Apip, Aplnr, Aplp1, Aplp2, Apmap, Apoa1, Apoa4, Apobec2, Apobec3, Apoc2, Apoc4, Apod, Apoe, Apon, Apoo, App, Appbp2, Appl1, Appl2, Aprt, Aptx, Aqp11,
Aqp3, Aqp5, Aqp7, Aqp9, Aqr, Araf, Arap1, Arap2, Arb2a, Arc, Arel1, Arf1, Arf2, Arf3, Arf4, Arf5, Arf6, Arfgap1, Arfgap2, Arfgap3, Arfgef1, Arfgef2, Arfgef3, Arfip1, Arfip2,
Arfrp1, Arg2, Arglu1, Arhgap1, Arhgap10, Arhgap11a, Arhgap12, Arhgap17, Arhgap18, Arhgap19, Arhgap20, Arhgap21, Arhgap22, Arhgap23, Arhgap24, Arhgap26, Arhgap27, Arhgap28, Arhgap29, Arhgap32, Arhgap33, Arhgap35, Arhgap39, Arhgap4, Arhgap40,
Arhgap42, Arhgap44, Arhgap6, Arhgap8, Arhgdia, Arhgdig, Arhgef1, Arhgef10, Arhgef10l, Arhgef11, Arhgef12, Arhgef15, Arhgef16, Arhgef17, Arhgef18, Arhgef19, Arhgef2, Arhgef26, Arhgef28, Arhgef37, Arhgef38, Arhgef39, Arhgef4, Arhgef40, Arhgef5,
Arhgef6, Arhgef7, Arhgef9, Arid1a, Arid1b, Arid2, Arid3a, Arid3b, Arid3c, Arid4a, Arid4b, Arid5a, Arih1, Arih2, Ark2c, Ark2n, Arl1, Arl13b, Arl14, Arl14ep, Arl15, Arl16, Arl2, Arl2bp, Arl3,
Arl4a, Arl4c, Arl4d, Arl5a, Arl5b, Arl6, Arl6ip1, Arl6ip4, Arl6ip5, Arl6ip6, Arl8a, Arl8b, Armc1, Armc10, Armc2, Armc5, Armc6, Armc7, Armc8, Armc9, Armcx1, Armcx2, Armcx3, Armcx4, Armcx5,
Armh1, Armh3, Armh4, Arnt, Arpc1a, Arpc1b, Arpc2, Arpc3, Arpc4, Arpc5, Arpc5l, Arpp19, Arpp21, Arrb1, Arrb2, Arrdc1, Arrdc2, Arrdc3, Arrdc4, Arsa, Arsg, Arsk, Art5, Artn, Arv1,
Arvcf, Arx, As3mt, Asah1, Asap1, Asap2, Asap3, Asb1, Asb13, Asb15, Asb3, Asb4, Asb6, Asb7, Ascc1, Ascc2, Ascc3, Ascl1, Ascl2, Ascl4, Asf1a, Asf1b, Ash1l, Ash2l, Asic1,
Asic2, Asic3, Asl, Asns, Asnsd1, Aspa, Aspg, Asph, Asphd1, Asphd2, Aspscr1, Asrgl1, Ass1, Aste1, Astn2, Asxl1, Asxl2, Atad1, Atad2, Atad2b, Atad3a, Atad5, Atat1, Ate1, Atf1,
Atf2, Atf3, Atf4, Atf5, Atf6, Atf6b, Atf7, Atf7ip, Atf7ip2, Atg10, Atg101, Atg12, Atg13, Atg14, Atg16l1, Atg16l2, Atg2a, Atg2b, Atg3, Atg4b, Atg4c, Atg4d, Atg5, Atg7, Atg9a,
Atg9b, Atic, Atl1, Atl2, Atl3, Atm, Atmin, Atn1, Atoh1, Atoh8, Atosa, Atosb, Atp10a, Atp10d, Atp11a, Atp11b, Atp11c, Atp13a1, Atp13a2, Atp13a3, Atp13a4, Atp1a1, Atp1a2, Atp1b1, Atp1b2,
Atp1b3, Atp23, Atp2a2, Atp2a3, Atp2b1, Atp2b4, Atp2c1, Atp2c2, Atp4a, Atp5f1a, Atp5f1b, Atp5f1c, Atp5f1d, Atp5f1e, Atp5mc1, Atp5mc2, Atp5mc3, Atp5me, Atp5mf, Atp5mg, Atp5mj, Atp5mk, Atp5pb, Atp5pd, Atp5pf,
Atp5po, Atp6ap1, Atp6ap2, Atp6v0a1, Atp6v0a2, Atp6v0a4, Atp6v0b, Atp6v0c, Atp6v0d1, Atp6v0e, Atp6v0e2, Atp6v1a, Atp6v1b2, Atp6v1c1, Atp6v1d, Atp6v1e1, Atp6v1f, Atp6v1g1, Atp6v1g2, Atp6v1h, Atp7a, Atp7b, Atp8a1, Atp8a2, Atp8b1,
Atp8b2, Atp8b3, Atp8b5, Atp9a, Atp9b, Atpaf1, Atpaf2, Atpsckmt, Atr, Atraid, Atrip, Atrn, Atrnl1, Atxn1, Atxn10, Atxn1l, Atxn2, Atxn2l, Atxn3, Atxn7l1, Atxn7l2, Atxn7l3, Atxn7l3b, AU018091, AU040320,
Auh, Aunip, Aup1, Aurka, Aurkaip1, Aurkb, Auts2, Avl9, Avpi1, Avpr1a, Avpr1b, AW146154, AW554918, Axdnd1, Axin1, Axin2, Axl, AY074887, Azi2, Azin1, Azin2, B130006D01Rik, B230217C12Rik, B230307C23Rik, B3galnt1,
B3galnt2, B3galt1, B3galt4, B3galt5, B3galt6, B3gat3, B3glct, B3gnt2, B3gnt5, B3gnt7, B3gnt8, B4galnt1, B4galnt3, B4galnt4, B4galt1, B4galt2, B4galt3, B4galt4, B4galt5, B4galt6, B4galt7, B4gat1, B630019K06Rik, B930094E09Rik, B9d1,
B9d2, Baalc, Babam1, Babam2, Bacc1, Bace1, Bace2, Bach1, Bach2, Bad, Bag1, Bag2, Bag3, Bag4, Bag5, Bag6, Bahcc1, Bahd1, Baiap2, Baiap2l1, Baiap2l2, Baiap3, Bak1, Bambi, Banf1,
Banp, Bap1, Bard1, Barhl1, Barhl2, Barx1, Barx2, Basp1, Batf2, Batf3, Bax, Baz1a, Baz1b, Baz2a, Baz2b, BB014433, Bbc3, Bbip1, Bbof1, Bbs1, Bbs10, Bbs12, Bbs4, Bbs5, Bbs7,
Bbs9, Bbx, BC016579, BC024978, BC025920, BC029722, BC049762, BC051142, BC106179, Bcam, Bcan, Bcap29, Bcap31, Bcar1, Bcar3, Bcas1, Bcas2, Bcas3, Bcat1, Bcat2, Bccip, Bcdin3d, Bche, Bckdha, Bckdhb,
Bckdk, Bcl10, Bcl11a, Bcl11b, Bcl2, Bcl2l1, Bcl2l11, Bcl2l12, Bcl2l13, Bcl2l14, Bcl2l15, Bcl2l2, Bcl3, Bcl6, Bcl6b, Bcl7a, Bcl7b, Bcl7c, Bcl9, Bcl9l, Bclaf1, Bclaf3, Bco1, Bcor, Bcorl1,
Bcr, Bcs1l, Bdh1, Bdh2, Bdkrb2, Bdnf, Bdp1, Bean1, Becn1, Begain, Bend3, Bend4, Bend5, Bend6, Bend7, Best1, Bet1, Bfar, Bfsp1, Bhlha15, Bhlhb9, Bhlhe40, Bhlhe41, Bicc1, Bicd1,
Bicd2, Bicdl1, Bicdl2, Bid, Bik, Bin1, Bin3, Birc2, Birc3, Birc5, Birc6, Birc7, Bivm, Blcap, Blm, Blmh, Bloc1s1, Bloc1s2, Bloc1s4, Bloc1s5, Bloc1s6, Bltp1, Bltp3a, Bltp3b, Blvra,
Blvrb, Blzf1, Bmal1, Bmal2, Bmf, Bmi1, Bmp1, Bmp2, Bmp2k, Bmp4, Bmp5, Bmp7, Bmp8a, Bmp8b, Bmper, Bmpr1a, Bmpr1b, Bmpr2, Bms1, Bmyc, Bnc1, Bnc2, Bnip1, Bnip2, Bnip3,
Bnip3l, Bnipl, Bod1, Bod1l, Bok, Bola1, Bola2, Bola3, Boll, Bop1, Bora, Borcs5, Borcs6, Borcs7, Borcs8, Bphl, Bpifa5, Bpnt1, Bpnt2, Bptf, Braf, Brap, Brat1, Brca1, Brca2,
Brcc3, Brd1, Brd10, Brd2, Brd3, Brd4, Brd7, Brd8, Brd9, Brdt, Brf1, Brf2, Bri3, Bri3bp, Brinp1, Brinp2, Brip1, Brix1, Brk1, Brme1, Brms1, Brms1l, Brox, Brpf1, Brpf3,
Brsk1, Brwd1, Brwd3, Bscl2, Bsdc1, Bsg, Bsn, Bspry, Bst1, Bst2, Bsx, Btaf1, Btbd1, Btbd10, Btbd17, Btbd19, Btbd2, Btbd3, Btbd6, Btbd7, Btbd8, Btbd9, Btc, Btf3, Btf3l4,
Btg1, Btg1b, Btg1c, Btg2, Btg3, Btla, Btn1a1, Btnl10, Btnl9, Btrc, Bub1b, Bub3, Bud13, Bud23, Bud31, Bysl, Bzw1, Bzw2, C1d, C1galt1, C1qbp, C1ql1, C1ql2, C1ql4, C1qtnf1,
C1qtnf12, C1rl, C2, C2cd2, C2cd2l, C2cd3, C2cd4a, C2cd4b, C2cd4c, C2cd5, C3, C3ar1, C4bp, C5ar2, C730034F03Rik, C8g, Ca12, Ca13, Ca14, Ca2, Ca3, Ca4, Ca7, Ca9, Caap1,
Cab39, Cab39l, Cabcoco1, Cabin1, Cables2, Cabp1, Cabp2, Cabp4, Cabp7, Cabyr, Cacfd1, Cachd1, Cacna1a, Cacna1b, Cacna1c, Cacna1d, Cacna1e, Cacna1g, Cacna1h, Cacna2d1, Cacna2d2, Cacna2d3, Cacna2d4, Cacnb1, Cacnb2,
Cacnb3, Cacnb4, Cacng2, Cacng3, Cacng4, Cacng5, Cacng6, Cacng7, Cactin, Cacul1, Cacybp, Cad, Cadm1, Cadm2, Cadm3, Cadm4, Cadps2, Cage1, Calb1, Calb2, Calca, Calcb, Calcoco1, Calcr, Calcrl,
Cald1, Calhm2, Calhm5, Calm1, Calm2, Calm3, Calml3, Calr, Calr3, Calr4, Calu, Caly, Camk1, Camk1d, Camk1g, Camk2b, Camk2d, Camk2n1, Camk2n2, Camk4, Camkk1, Camkk2, Camkmt, Camkv, Caml,
Camsap1, Camsap2, Camta1, Camta2, Cand1, Cand2, Cant1, Canx, Cap1, Cap2, Capn1, Capn10, Capn15, Capn2, Capn5, Capn7, Capns1, Caprin1, Caprin2, Caps2, Capza1, Capza2, Capzb, Card10, Card19,
Carf, Carhsp1, Carm1, Carmil1, Carmil3, Carnmt1, Cars1, Cars2, Cartpt, Casc3, Casd1, Cask, Caskin1, Caskin2, Casp2, Casp3, Casp6, Casp8, Casp8ap2, Casp9, Casq2, Casr, Cass4, Cast, Castor1,
Castor2, Casz1, Cat, Catsper2, Catspere2, Catsperg1, Catsperz, Cav1, Cav2, Cavin1, Cbarp, Cbfa2t2, Cbfa2t3, Cbfb, Cbl, Cblb, Cblc, Cbll1, Cbln1, Cbln2, Cbln3, Cbr1, Cbr2, Cbr3, Cbr4,
Cbs, Cbx1, Cbx2, Cbx4, Cbx5, Cbx6, Cbx7, Cbx8, Cby1, Cc2d1a, Cc2d1b, Cc2d2a, Ccar1, Ccar2, Ccbe1, Ccdc102a, Ccdc107, Ccdc112, Ccdc116, Ccdc117, Ccdc12, Ccdc120, Ccdc122, Ccdc124, Ccdc125,
Ccdc126, Ccdc127, Ccdc134, Ccdc136, Ccdc138, Ccdc14, Ccdc146, Ccdc148, Ccdc149, Ccdc15, Ccdc150, Ccdc154, Ccdc157, Ccdc158, Ccdc159, Ccdc160, Ccdc162, Ccdc163, Ccdc167, Ccdc17, Ccdc170, Ccdc171, Ccdc174, Ccdc175, Ccdc18,
Ccdc181, Ccdc184, Ccdc186, Ccdc190, Ccdc191, Ccdc25, Ccdc28a, Ccdc28b, Ccdc3, Ccdc30, Ccdc32, Ccdc34, Ccdc38, Ccdc40, Ccdc43, Ccdc47, Ccdc50, Ccdc51, Ccdc57, Ccdc59, Ccdc6, Ccdc60, Ccdc61, Ccdc62, Ccdc63,
Ccdc66, Ccdc68, Ccdc69, Ccdc71, Ccdc71l, Ccdc73, Ccdc74a, Ccdc77, Ccdc78, Ccdc82, Ccdc83, Ccdc85a, Ccdc85c, Ccdc86, Ccdc87, Ccdc88a, Ccdc88c, Ccdc9, Ccdc90b, Ccdc92, Ccdc92b, Ccdc93, Ccdc97, Cchcr1, Ccin,
Cck, Cckbr, Ccl12, Ccl20, Ccl25, Ccm2, Ccn1, Ccn2, Ccn4, Ccn6, Ccna1, Ccna2, Ccnb1, Ccnb1ip1, Ccnb2, Ccnc, Ccnd1, Ccnd2, Ccnd3, Ccndbp1, Ccne1, Ccne2, Ccnf, Ccng1, Ccng2,
Ccnh, Ccni, Ccnj, Ccnjl, Ccnk, Ccnl1, Ccnl2, Ccno, Ccnq, Ccnt1, Ccnt2, Ccny, Ccnyl1, Ccp110, Ccpg1, Ccs, Ccsap, Ccser1, Ccser2, Cct2, Cct3, Cct4, Cct5, Cct6b, Cct7,
Cct8, Ccz1, Cd101, Cd109, Cd151, Cd160, Cd164, Cd164l2, Cd2, Cd24a, Cd274, Cd276, Cd28, Cd2ap, Cd2bp2, Cd320, Cd4, Cd40, Cd44, Cd46, Cd47, Cd55, Cd59a, Cd59b, Cd63,
Cd68, Cd80, Cd81, Cd82, Cd9, Cd93, Cd99l2, Cda, Cdadc1, Cdan1, Cdc123, Cdc14a, Cdc14b, Cdc16, Cdc20, Cdc20b, Cdc23, Cdc25a, Cdc25b, Cdc25c, Cdc26, Cdc27, Cdc34, Cdc37, Cdc37l1,
Cdc40, Cdc42, Cdc42bpa, Cdc42bpb, Cdc42bpg, Cdc42ep1, Cdc42ep2, Cdc42ep3, Cdc42ep4, Cdc42ep5, Cdc42se1, Cdc42se2, Cdc45, Cdc50a, Cdc5l, Cdc6, Cdc7, Cdc73, Cdca2, Cdca3, Cdca4, Cdca5, Cdca7, Cdca7l, Cdca8,
Cdcp1, Cdh1, Cdh10, Cdh11, Cdh15, Cdh2, Cdh22, Cdh23, Cdh24, Cdh3, Cdh4, Cdh6, Cdhr1, Cdin1, Cdip1, Cdipt, Cdiptos, Cdk1, Cdk10, Cdk11b, Cdk12, Cdk13, Cdk14, Cdk15, Cdk16,
Cdk17, Cdk18, Cdk19, Cdk2, Cdk20, Cdk2ap1, Cdk2ap2, Cdk4, Cdk5, Cdk5r1, Cdk5r2, Cdk5rap1, Cdk5rap2, Cdk5rap3, Cdk6, Cdk7, Cdk8, Cdk9, Cdkal1, Cdkl1, Cdkl2, Cdkl3, Cdkl5, Cdkn1a, Cdkn1b,
Cdkn1c, Cdkn2a, Cdkn2aip, Cdkn2b, Cdkn2c, Cdkn2d, Cdnf, Cdon, Cdpf1, Cdr2, Cds1, Cds2, Cdt1, Cdv3, Cdx1, Cdx2, Cdyl, Cdyl2, Cebpa, Cebpb, Cebpg, Cebpz, Cebpzos, Cecr2, Celf1,
Celf2, Celf3, Celf4, Celf5, Celf6, Celsr1, Celsr2, Celsr3, Cemip, Cemip2, Cenatac, Cend1, Cenpa, Cenpb, Cenpe, Cenpf, Cenph, Cenpi, Cenpk, Cenpl, Cenpm, Cenpn, Cenpo, Cenpp, Cenps,
Cenpt, Cenpu, Cenpv, Cenpw, Cep104, Cep112, Cep120, Cep126, Cep128, Cep131, Cep135, Cep152, Cep162, Cep164, Cep170, Cep170b, Cep19, Cep192, Cep20, Cep250, Cep290, Cep295, Cep350, Cep41, Cep44,
Cep55, Cep57, Cep57l1, Cep63, Cep68, Cep70, Cep72, Cep76, Cep78, Cep83, Cep85, Cep85l, Cep89, Cep95, Cep97, Cept1, Cer1, Cercam, Cerk, Cerkl, Cers1, Cers2, Cers3, Cers4, Cers5,
Cers6, Cert1, Ces2a, Cetn3, Cetn4, Cfap100, Cfap119, Cfap126, Cfap157, Cfap161, Cfap184, Cfap20, Cfap206, Cfap20dc, Cfap210, Cfap221, Cfap251, Cfap263, Cfap298, Cfap299, Cfap300, Cfap410, Cfap44, Cfap45, Cfap46,
Cfap52, Cfap53, Cfap54, Cfap57, Cfap58, Cfap61, Cfap65, Cfap69, Cfap74, Cfap77, Cfap91, Cfap97, Cfap97d1, Cfc1, Cfdp1, Cfi, Cfl1, Cfl2, Cflar, Cggbp1, Cgn, Cgnl1, Cgref1, Cgrrf1, Chac1,
Chac2, Chad, Chadl, Chaf1a, Chaf1b, Champ1, Chchd1, Chchd2, Chchd2l2, Chchd3, Chchd4, Chchd5, Chchd6, Chchd7, Chd1, Chd1l, Chd2, Chd3, Chd4, Chd5, Chd6, Chd7, Chd8, Chd9, Chek1,
Chek2, Cherp, Chfr, Chga, Chic1, Chic2, Chid1, Chit1, Chka, Chkb, Chl1, Chmp1a, Chmp1b2, Chmp2a, Chmp2b, Chmp3, Chmp4b, Chmp4c, Chmp5, Chmp6, Chmp7, Chn1, Chn2, Chordc1, Chp1,
Chpf, Chpf2, Chpt1, Chrac1, Chrd, Chrdl2, Chrna1, Chrna4, Chrna7, Chrna9, Chrnb1, Chrnb2, Chrnb4, Chrne, Chst10, Chst11, Chst12, Chst13, Chst14, Chst15, Chst2, Chst5, Chst8, Chsy1, Chsy3,
Chtf18, Chtf8, Chtop, Chuk, Ciao1, Ciao2a, Ciao2b, Ciao3, Ciapin1, Ciart, Cib1, Cib2, Cibar2, Cic, Cidea, Cilk1, Cilp2, Cimap3, Cimip2a, Cimip2b, Cimip3, Cimip5, Cinp, Cip2a, Cipc,
Cirbp, Cirsr, Cisd1, Cisd2, Cisd3, Cish, Cit, Cited1, Cited2, Ciz1, CK137956, Ckap2l, Ckap4, Ckap5, Ckb, Cklf, Ckmt1, Cks1b, Cks2, Clasp1, Clasrp, Clba1, Clcc1, Clcf1, Clcn2,
Clcn3, Clcn4, Clcn5, Clcn6, Clcn7, Cldn1, Cldn11, Cldn12, Cldn19, Cldn23, Cldn3, Cldn34c1, Cldn4, Cldn5, Cldn7, Cldnd1, Cldnd2, Clec12a, Clec16a, Clec2d, Clec2l, Clec4g, Clgn, Clhc1, Clic1,
Clic4, Clic5, Clint1, Clip1, Clip2, Clip3, Clip4, Clk1, Clk2, Clk4, Cln3, Cln5, Cln6, Cln8, Clns1a, Clock, Clp1, Clpb, Clpp, Clptm1, Clptm1l, Clpx, Clspn, Clstn1, Clstn2,
Clstn3, Clta, Cltb, Cltc, Clu, Cluh, Clxn, Clybl, Cmas, Cmbl, Cmc1, Cmc2, Cmc4, Cmip, Cmklr1, Cmpk1, Cmss1, Cmtm4, Cmtm6, Cmtm8, Cmtr1, Cmtr2, Cnbd2, Cnbp, Cndp2,
Cnep1r1, Cnga3, Cngb1, Cnih1, Cnih2, Cnih3, Cnih4, Cnksr2, Cnksr3, Cnn1, Cnn3, Cnnm1, Cnnm2, Cnnm3, Cnnm4, Cnot1, Cnot10, Cnot11, Cnot12, Cnot2, Cnot3, Cnot4, Cnot6, Cnot6l, Cnot7,
Cnot8, Cnot9, Cnp, Cnppd1, Cnpy1, Cnpy2, Cnpy3, Cnpy4, Cnr1, Cnrip1, Cnst, Cntd1, Cntfr, Cntln, Cntn2, Cntn4, Cntn5, Cntnap2, Cntnap3, Cntnap4, Cntnap5a, Cntnap5b, Cntnap5c, Cntrl, Cntrob,
Coa3, Coa4, Coa5, Coa6, Coa7, Coa8, Coasy, Cobl, Cobll1, Coch, Cog2, Cog3, Cog4, Cog5, Cog6, Cog7, Cog8, Coil, Col11a1, Col12a1, Col13a1, Col15a1, Col16a1, Col18a1, Col1a1,
Col22a1, Col23a1, Col25a1, Col27a1, Col2a1, Col3a1, Col4a2, Col4a3, Col4a4, Col4a5, Col5a1, Col6a2, Col6a3, Col7a1, Col8a1, Col8a2, Col9a2, Col9a3, Colec10, Colec11, Colec12, Colgalt1, Commd1, Commd10, Commd1b,
Commd2, Commd3, Commd4, Commd5, Commd6, Commd8, Commd9, Comt, Comtd1, Cop1, Copa, Copb1, Copb2, Cope, Copg1, Copg2, Coprs, Cops2, Cops4, Cops5, Cops6, Cops7a, Cops7b, Cops8, Cops9,
Copz1, Copz2, Coq10a, Coq10b, Coq2, Coq4, Coq5, Coq6, Coq8a, Coq8b, Coq9, Coro1a, Coro1b, Coro1c, Coro2a, Coro2b, Coro6, Coro7, Cotl1, Cox10, Cox11, Cox14, Cox15, Cox16, Cox17,
Cox18, Cox19, Cox20, Cox4i1, Cox5a, Cox5b, Cox5b-ps, Cox6a1, Cox6b1, Cox6b2, Cox6c, Cox7a1, Cox7a2, Cox7a2l, Cox7b2, Cox7c, Cox8a, Coxfa4, Coxfa4l3, Cpa2, Cpa4, Cpap, Cpd, Cpe, Cpeb1,
Cpeb2, Cpeb3, Cpeb4, Cplane1, Cplane2, Cplx1, Cplx3, Cpm, Cpne1, Cpne2, Cpne3, Cpne4, Cpne5, Cpne7, Cpne8, Cpne9, Cpox, Cpped1, Cpq, Cpsf1, Cpsf2, Cpsf3, Cpsf4, Cpsf4l, Cpsf6,
Cpsf7, Cpt1a, Cpt1b, Cpt1c, Cpt2, Cptp, Cpxm1, Cpxm2, Cpz, Cr1l, Cr2, Crabp2, Cracd, Cracdl, Cracr2a, Cracr2b, Cradd, Cramp1, Crat, Crb1, Crb2, Crb3, Crbn, Crcp, Creb1,
Creb3, Creb3l2, Creb5, Crebl2, Crebrf, Crebzf, Creg1, Creld1, Creld2, Crem, Crhr1, Crim1, Crip1, Crip2, Cript, Cripto, Crisp4, Crispld1, Crispld2, Crk, Crkl, Crlf1, Crlf2, Crlf3, Crls1,
Crmp1, Crnkl1, Crocc, Crot, Crtac1, Crtap, Crtc1, Crtc2, Crtc3, Crx, Crxos, Cry1, Cry2, Cryaa, Cryba2, Crybg1, Crybg2, Crygn, Cryl1, Cryz, Cryzl1, Cryzl2, Cs, Csdc2, Csde1,
Cse1l, Csf1, Csgalnact2, Csk, Csmd1, Csnk1a1, Csnk1d, Csnk1e, Csnk1g1, Csnk1g2, Csnk1g3, Csnk2a1, Csnk2a2, Csnk2b, Cspg4, Cspg4b, Cspg5, Cspp1, Csrnp2, Csrnp3, Csrp1, Csrp2, Cst3, Cstad, Cstb,
Cstf1, Cstf2, Cstf3, Ctbp1, Ctbp2, Ctbs, Ctc1, Ctcf, Ctdnep1, Ctdp1, Ctdsp1, Ctdsp2, Ctdspl, Ctdspl2, Ctf1, Cth, Cthrc1, Ctif, Ctla2b, Ctnna1, Ctnna2, Ctnna3, Ctnnal1, Ctnnb1, Ctnnbip1,
Ctnnbl1, Ctnnd1, Ctnnd2, Ctps1, Ctr9, Ctsa, Ctsb, Ctsc, Ctsd, Ctse, Ctsf, Ctsh, Ctsl, Ctsm, Ctsw, Ctsz, Cttn, Cttnbp2, Cttnbp2nl, Ctu1, Ctu2, Ctxn1, Ctxn2, Ctxnd1, Cuedc1,
Cuedc2, Cul1, Cul2, Cul3, Cul4a, Cul4b, Cul5, Cul7, Cul9, Cuta, Cutal, Cutc, Cux1, Cux2, Cwc15, Cwc22, Cwc25, Cwc27, Cwf19l2, Cx3cl1, Cxadr, Cxcl10, Cxcl11, Cxcl12, Cxcl2,
Cxcr4, Cxxc1, Cxxc4, Cxxc5, Cyb561, Cyb561a3, Cyb561d1, Cyb561d2, Cyb5a, Cyb5b, Cyb5d1, Cyb5d2, Cyb5r1, Cyb5r2, Cyb5r4, Cyb5rl, Cyba, Cybc1, Cybrd1, Cyc1, Cycs, Cyfip1, Cyfip2, Cyhr1, Cyld,
Cyp1a1, Cyp1b1, Cyp20a1, Cyp21a1, Cyp24a1, Cyp26a1, Cyp27a1, Cyp2r1, Cyp2s1, Cyp2u1, Cyp2w1, Cyp39a1, Cyp3a13, Cyp46a1, Cyp4f13, Cyp4f15, Cyp4f18, Cyp4v3, Cyp51, Cyp7b1, Cyren, Cyria, Cyrib, Cys1, Cysrt1,
Cystm1, Cyth1, Cyth2, Cyth3, Cyyr1, Czib, D130043K22Rik, D130052B06Rik, D16Ertd472e, D17H6S53E, D1Pas1, D2hgdh, D3Ertd751e, D430019H16Rik, D5Ertd579e, D630036H23Rik, D630045J12Rik, D8Ertd738e, D930048N14Rik, Daam1, Dab1, Dab2, Dab2ip, Dact1, Dact2,
Dact3, Dad1, Dag1, Dagla, Daglb, Dalrd3, Dand5, Dao, Dap, Dap3, Dapk1, Dapk2, Dapk3, Dars1, Dars2, Daxx, Dazap1, Dazap2, Dbf4, Dbi, Dbil5, Dbn1, Dbndd1, Dbndd2, Dbnl,
Dbp, Dbr1, Dbt, Dcaf1, Dcaf10, Dcaf11, Dcaf12, Dcaf12l1, Dcaf13, Dcaf15, Dcaf17, Dcaf4, Dcaf5, Dcaf6, Dcaf7, Dcaf8, Dcakd, Dcbld1, Dcbld2, Dcdc2a, Dchs1, Dck, Dclk1, Dclk2, Dclk3,
Dclre1a, Dclre1b, Dcp1a, Dcp1b, Dcp2, Dcph1, Dcps, Dcst1, Dctd, Dctn1, Dctn2, Dctn3, Dctn4, Dctn5, Dctn6, Dctpp1, Dcun1d1, Dcun1d2, Dcun1d3, Dcun1d4, Dcun1d5, Dda1, Ddah2, Ddb1, Ddb2,
Ddc, Ddhd1, Ddhd2, Ddi1, Ddi2, Ddias, Ddit3, Ddit4, Ddit4l, Ddost, Ddr1, Ddrgk1, Ddt, Ddx1, Ddx10, Ddx17, Ddx18, Ddx19a, Ddx19b, Ddx20, Ddx21, Ddx23, Ddx24, Ddx25, Ddx27,
Ddx31, Ddx39a, Ddx39b, Ddx3x, Ddx4, Ddx41, Ddx42, Ddx43, Ddx46, Ddx47, Ddx49, Ddx50, Ddx51, Ddx52, Ddx54, Ddx55, Ddx56, Ddx59, Ddx6, Ddx60, Deaf1, Decr1, Decr2, Dedd, Dedd2,
Def6, Def8, Defb1, Defb10, Defb11, Defb12, Defb29, Defb30, Defb42, Degs1, Degs2, Dek, Dele1, Dennd10, Dennd11, Dennd1a, Dennd1b, Dennd2a, Dennd2b, Dennd2c, Dennd2d, Dennd3, Dennd4a, Dennd4b, Dennd4c,
Dennd5a, Dennd5b, Dennd6a, Dennd6b, Denr, Depdc1a, Depdc1b, Depdc5, Depdc7, Depp1, Deptor, Dera, Derl1, Derl2, Derl3, Derpc, Desi1, Desi2, Det1, Deup1, Dexi, Dffa, Dffb, Dgat1, Dgat2,
Dgcr2, Dgcr6, Dgcr8, Dgka, Dgkd, Dgke, Dgkg, Dgkh, Dgki, Dgkk, Dgkq, Dgkz, Dguok, Dhcr24, Dhcr7, Dhdds, Dhdh, Dhfr, Dhodh, Dhps, Dhrs1, Dhrs11, Dhrs13, Dhrs3, Dhrs4,
Dhrs7, Dhrs7b, Dhrs9, Dhx15, Dhx16, Dhx29, Dhx30, Dhx32, Dhx33, Dhx34, Dhx35, Dhx36, Dhx37, Dhx38, Dhx40, Dhx8, Dhx9, Diablo, Diaph1, Diaph2, Diaph3, Dicer1, Dido1, Dimt1, Dio3,
Dip2a, Dip2b, Dip2c, Dipk1a, Dipk1b, Dipk1c, Dipk2a, Diras1, Diras2, Dis3, Dis3l, Dis3l2, Disc1, Disp1, Disp2, Disp3, Dixdc1, Dkc1, Dkk1, Dkk3, Dlat, Dlc1, Dld, Dleu7, Dlg2,
Dlg3, Dlg4, Dlg5, Dlgap1, Dlgap2, Dlgap3, Dlgap4, Dlgap5, Dlk1, Dll1, Dll3, Dll4, Dlst, Dlx1, Dlx2, Dlx5, Dlx6, Dmac1, Dmac2, Dmac2l, Dmap1, Dmbx1, Dmc1, Dmd, Dmpk,
Dmrt1, Dmrt2, Dmrt3, Dmrta1, Dmrtc2, Dmtf1, Dmtn, Dmwd, Dmxl1, Dmxl2, Dna2, Dnaaf1, Dnaaf10, Dnaaf11, Dnaaf19, Dnaaf5, Dnah10, Dnah12, Dnah14, Dnah17, Dnah6, Dnah7a, Dnah9, Dnai1, Dnai2,
Dnai3, Dnai4, Dnai7, Dnaja1, Dnaja2, Dnaja3, Dnajb1, Dnajb11, Dnajb12, Dnajb14, Dnajb2, Dnajb3, Dnajb4, Dnajb5, Dnajb6, Dnajb8, Dnajb9, Dnajc1, Dnajc10, Dnajc11, Dnajc12, Dnajc13, Dnajc14, Dnajc15, Dnajc16,
Dnajc17, Dnajc18, Dnajc19, Dnajc2, Dnajc21, Dnajc22, Dnajc24, Dnajc25, Dnajc27, Dnajc28, Dnajc3, Dnajc30, Dnajc4, Dnajc5, Dnajc6, Dnajc7, Dnajc8, Dnajc9, Dnal1, Dnal4, Dnali1, Dnase1l1, Dnase1l2, Dnase1l3, Dnase2a,
Dner, Dnhd1, Dnlz, Dnm1, Dnm1l, Dnm2, Dnm3, Dnmt1, Dnmt3a, Dnmt3b, Dnmt3l, Dnpep, Dnph1, Dnttip1, Dnttip2, Doc2a, Dock10, Dock11, Dock3, Dock4, Dock5, Dock6, Dock7, Dock8, Dock9,
Dohh, Dok1, Dok2, Dok4, Dok5, Dok6, Dok7, Dolk, Donson, Dop1a, Dop1b, Dot1l, Dpf1, Dpf2, Dpf3, Dph1, Dph3, Dph5, Dph6, Dph7, Dpm1, Dpm2, Dpm3, Dpp10, Dpp3,
Dpp6, Dpp7, Dpp8, Dpp9, Dppa2, Dppa5a, Dpy19l1, Dpy19l2, Dpy19l3, Dpy19l4, Dpy30, Dpyd, Dpysl2, Dpysl3, Dpysl5, Dr1, Dram1, Dram2, Drap1, Draxin, Drc10, Drc11, Drc2, Drc3, Drc4,
Drc8, Drd1, Drd2, Drg1, Drg2, Drgx, Drosha, Dsc2, Dscc1, Dsel, Dsg2, Dsg3, Dsn1, Dsp, Dst, Dstn, Dstyk, Dtd1, Dtd2, Dtl, Dtnb, Dtnbp1, Dtwd1, Dtx1, Dtx2,
Dtx3, Dtx4, Dtymk, Duox2, Duoxa1, Duoxa2, Dus1l, Dus2, Dus4l, Dusp1, Dusp10, Dusp11, Dusp12, Dusp13, Dusp14, Dusp15, Dusp16, Dusp18, Dusp19, Dusp2, Dusp22, Dusp23, Dusp26, Dusp28, Dusp3,
Dusp4, Dusp5, Dusp6, Dusp7, Dusp8, Dusp9, Dut, Dux, Dvl1, Dvl2, Dvl3, Dxo, Dym, Dynap, Dync1h1, Dync1i1, Dync1i2, Dync1li1, Dync1li2, Dync2h1, Dync2i1, Dynll1, Dynll2, Dynlrb1, Dynlrb2,
Dynlt1, Dynlt2b, Dynlt3, Dynlt4, Dyrk1a, Dyrk1b, Dyrk2, Dyrk3, Dysf, Dzank1, Dzip1, Dzip1l, Dzip3, E030030I06Rik, E130116L18Rik, E2f1, E2f2, E2f3, E2f4, E2f5, E2f6, E2f7, E2f8, E4f1, Eaf1,
Eaf2, Eapp, Ears2, Ebag9, Ebf1, Ebf2, Ebf3, Ebf4, Ebi3, Ebna1bp2, Ebpl, Ecd, Ece1, Ece2, Ecel1, Ech1, Echdc1, Echdc2, Echdc3, Echs1, Eci1, Eci2, Ecpas, Ecsit, Ect2
